Disease: Luo-Schoch-Yamamoto syndrome
Species: Xenopus tropicalis
Database: Alliance of Genome Resources disease annotations
Description: A autosomal dominant intellectual developmental disorder characterized by global developmental delay and impaired intellectual development apparent from infancy that has material basis in heterozygous mutation in the RNF2 gene on chromosome 1q25.
Identifier: DOID:0070416
Synonyms: LUSYAM; RNF2-ASSOCIATED NEURODEVELOPMENTAL CONDITION
Parent terms: is a autosomal dominant intellectual developmental disorder
Evidence codes: IEA electronic annotation

Associated genes (2):
- rnf2 (ring finger protein 2): implicated via orthology, IEA based on RNF2 (Hsa), Sce (Dme)
- ring1 (ring finger protein 1): implicated via orthology, IEA based on Sce (Dme)
